Organism: Gallus gallus
Source: Gene Ontology annotations
Aspect: molecular function
Evidence codes: IEA electronic annotation; ISS sequence or structural similarity

Genes annotated directly (1):
- SMYD5 (SMYD family member 5): enables, IEA; ISS

GO term: histone H4K20 trimethyltransferase activity
Catalysis of the reaction: L-lysyl(20)-[histone H4] + 3 S-adenosyl-L-methionine = 3 H+ + N(6),N(6),N(6)-trimethyl-L-lysyl(20)-[histone H4] + 3 S-adenosyl-L-homocysteine. This reaction is the addition of three methyl groups to the lysine residue at position 20 of the histone H4 protein, producing histone H4K20me3.
Identifier: GO:0140943
Synonyms: histone H4K20 trimethylase activity; histone H4K20 trimethylation; histone lysine N-trimethyltransferase activity (H4-K20 specific)
Parent terms: is a histone H4K20 methyltransferase activity
